Organism: Homo sapiens
Source: ChEA3 tissue library, lymphatic
Content: genes co-expressed with the factor in samples of this tissue

Co-expressed genes (300):
GBX2 NT5E RGS4 ESX1 RPSAP52 PRSS23 CLIC4 POPDC3 PVR ANXA2P1 MYOF RGS20 HMGA2 EPHB2 FRMD6 CCN2 ANO4 TNFSF18 FJX1 UCHL1 PTX3 POLR3G TRAM2 ARSJ ANKRD1
APLP2 CCIN RP11-989E6.13 RTN4 AJUBA COL13A1 TXNRD1 MTND6P3 NES IFNE VIM GPX8 C8orf48 ASAP2 MEIOB IFNWP19 ANLN PLXNA2 FKBP1A SERPINE1 ARHGEF28 AFAP1 SLC6A15 KCTD8 TMEM158
LAMB1 PSMD4P1 LMNB2 HRH1 ITGA3 HMGA1 CD59 GIPC1 GAL MATN3 EHD4 PPIAP9 IGF2BP2 LRRC8A QSOX1 ROBO4 RAI14 SH2D5 PDGFB DKK1 ESM1 MCAM ECE1 RANP1 CYTL1
CAPN2 DDAH1 PLCB3 TFPI2 IKBIP IPO7 ENKUR MCFD2 HES2 EVC FKBP1C CD109 COL8A1 CACNG6 NIBAN2 MORF4L2P1 UBTD1 SMURF2 TAF7L FBLIM1 CAV1 PXDN HOXB8 CKAP4 CALU
PODXL MEX3D APLN LOXL2 KIF3C RAC3 PDPN C14orf39 MARCHF4 SPOCD1 ICMT RP11-80H5.5 ZNRF2P1 PFKP LRRC38 YBX1P10 CEP55 STEAP1B PEAR1 NKAPL KRT8P49 TUBB6 THSD4 ANXA2 HOXA11
MARCKS CSE1L PROCR DIRAS3 GAPDHP67 ZC3H7B SLC35E4 RAB3B NHLRC1 HOXA2 DBN1 RP11-443P15.2 WLS ADORA2B E2F7 RP11-386G11.11 EN2 GPRIN1 CLDN11 ANKRD13B CCDC188 ENG NAV2 ZNF185 MMP1
RP11-270L13.1 HELZ2 EHD2 NYAP1 RP11-324J13.1 PTPN14 PCDHGA11 ADGRL4 AC234582.2 HTR1B ANKRD33 RP5-1121H13.1 VEPH1 BCAR1 RP11-79P5.3 ARHGAP23 AC009299.5 CTB-60B18.10 MCMBP APP NR2F1 CDH5 DKK3 GNA11 NQO1
CAVIN1 SH3RF3 ITGA5 NEFH KIAA1549L GPR176 LRFN4 CCBE1 TCF15 CRIM1 ACTN4P1 CTD-3162L10.5 DCBLD2 RP11-578F21.10 RP1-290F12.3 CDC42BPB SSR3 CTC-550B14.1 FAM171A2 GBE1 BMAL2 IFIT3 MSANTD3 RP11-115L11.1 SLC12A2
SH3GL1 HOXD1 SHC1 GNG12 SHROOM2 AC005307.3 RP11-566K11.2 RIN1 FADS1 SCN5A KISS1 RAD21L1 PCDHGA12 PALM2AKAP2 PAQR3 MARVELD1 LRRIQ1 ERCC2 HNRNPA1P23 DLL3 RIGI RGMB GRIN2D POPDC1 TNPO1
ADAMTSL1 KRT8P18 IGKV1OR9-2 FLNB CLEC14A ARMCX2 XXBAC-BPG32J3.22 ULBP3 ALCAM C19orf81 DUSP5P1 GREB1L PNMA2 SCRN1 MYCT1 LAMC1 S100A16 FGF5 CDC42BPA RGS17 GCK SLK ZFR2 ADAM15 ESAM
STK32B KIFBP PPP1R14B AGPS ITGB5 ALX1 JAG1 TSPAN5 TRIP13 PGF PLOD1 LINC02693 CTXN1 BTF3P10 SQLE SPIRE1 SYDE1 GPR156 SLC7A11 EDN1 PLAT OXCT2P1 VAMP3 KRT18P11 CTTN
PCDHGB4 CCNYL1 CTD-2270N23.1 ZNF560 GCLM CBARP NECTIN3 BOK PLOD2 DHX33 RBFOX2 RP11-564P9.1 USP18 AGRN NRSN2 NETO2 HSPG2 CDK2AP1 PSMD2 AC002310.11 KRTAP2-3 LIMA1 IFIT1 SMIM13 NAP1L4P3

Transcription factor: BNC1 (basonuclin zinc finger protein 1)
